Organism: Homo sapiens
Source: miEAA, miRPathDB Reactome mature

microRNAs (1):
hsa-miR-29a-3p

microRNA set: Misspliced LRP5 mutants have enhanced beta-catenin-dependent signaling
